Organism: Caenorhabditis elegans
Source: Gene Ontology annotations
Aspect: biological process
Evidence codes: IMP mutant phenotype

Genes annotated directly (1):
- lbp-8 (Fatty acid-binding protein homolog 8): involved in, IMP PMID:25554789

Further genes annotated to more specific terms (17):
acs-20, acs-22, B0478.3, C03H5.4, C07E3.9, C31H1.5, F35C11.5, F44B9.10, H23N18.5, pmp-1, pmp-2, pmp-3, pmp-4, pmp-5, W04G3.10, Y52B11A.8, Y69A2AL.2

GO term: long-chain fatty acid transport
The directed movement of a long-chain fatty acid into, out of or within a cell, or between cells, by means of some agent such as a transporter or pore. A long-chain fatty acid has an aliphatic tail containing 13 to 22 carbons.
Identifier: GO:0015909
Parent terms: is a fatty acid transport
Child terms with annotated genes: long-chain fatty acid import into peroxisome (5); long-chain fatty acid import into cell (2); arachidonate transport (10)
